# GO0006515 misfolded or incompletely synthesized protein catabolic process

Organism: Homo sapiens
Source: miEAA, miRWalk GO mature

microRNAs (24):
hsa-miR-32-5p hsa-miR-20a-3p hsa-miR-192-5p hsa-miR-128-3p hsa-miR-1-3p hsa-miR-15a-5p hsa-miR-193b-3p hsa-miR-335-5p hsa-miR-30a-5p hsa-miR-433-3p hsa-miR-21-5p hsa-miR-505-5p hsa-miR-10a-5p hsa-miR-16-5p hsa-miR-142-3p hsa-miR-26b-5p hsa-miR-155-5p hsa-miR-125a-5p hsa-miR-320a-3p hsa-miR-132-3p hsa-miR-181a-5p hsa-miR-331-3p hsa-miR-30c-2-3p hsa-miR-215-5p
